# retinitis pigmentosa 42

Organism: Danio rerio
Source: Alliance of Genome Resources disease annotations
Evidence codes: IEA electronic annotation

A retinitis pigmentosa that has material basis in mutation in the KLHL7 gene on chromosome 7p15.3.

Associated genes (1):
- klhl7 (kelch like family member 7): implicated via orthology, IEA based on KLHL7 (Hsa)

Identifier: DOID:0110386
Synonyms: RP42
Parent terms: is a autosomal dominant disease; is a retinitis pigmentosa
